Relations of Homo sapiens ZG16B in curated interaction databases, through Pathway Commons

ZG16B interacts with ACAD9 (IntAct/BioGRID) [PMID 28514442, 33961781]; ACE2 (BioGRID) [PMID 36057605]; APLF (IntAct/BioGRID) [PMID 26186194, 28514442, 33961781]; B3GALNT1 (IntAct/BioGRID) [PMID 26186194, 28514442, 33961781]; C10orf53 (BioGRID) [PMID 33961781]; CAMK1D (IntAct/BioGRID) [PMID 26186194, 28514442, 33961781]; CCDC174 (BioGRID) [PMID 33961781]; CCP110 (IntAct) [PMID 35709258]; CCRL2 (BioGRID) [PMID 26186194]; CDH1 (BioGRID) [PMID 25468996]; CDK11A (BioGRID) [PMID 26186194]; CDKL3 (IntAct/BioGRID) [PMID 32707033]; CFB (BioGRID) [PMID 33961781]; CHAC2 (BioGRID) [PMID 33961781]; CHRNB3 (BioGRID) [PMID 26186194]; CIART (BioGRID) [PMID 26186194, 33961781]; CLK1 (IntAct/BioGRID) [PMID 32707033]; COG2 (BioGRID) [PMID 33961781]; COMMD1 (BioGRID) [PMID 33961781]; CORO1C (BioGRID) [PMID 33961781]; CRH (BioGRID) [PMID 33961781]; CRYGN (BioGRID) [PMID 33961781]; CST4 (BioGRID) [PMID 24981860]; CXCR4 (IntAct) [PMID 20802527]; CYCS (BioGRID) [PMID 33961781].
ZG16B interacts with DAZ2 (BioGRID) [PMID 33961781]; DCTN3 (BioGRID) [PMID 33961781]; DDI2 (IntAct/BioGRID) [PMID 28514442, 33961781]; DDX31 (IntAct/BioGRID) [PMID 28514442, 33961781]; DNAH17 (BioGRID) [PMID 33961781]; EBF2 (BioGRID) [PMID 33961781]; ECE2 (BioGRID) [PMID 33961781]; EEF1AKMT4 (BioGRID) [PMID 33961781]; EEF1AKMT4-ECE2 (BioGRID) [PMID 33961781]; FCN1 (BioGRID) [PMID 33961781]; FKBP14 (BioGRID) [PMID 33961781]; FKBP5 (BioGRID) [PMID 33961781]; FNDC5 (BioGRID) [PMID 33961781]; FOXN3 (BioGRID) [PMID 33961781]; FOXO1 (BioGRID) [PMID 36964488]; FRMD1 (IntAct/BioGRID) [PMID 28514442, 33961781]; GKN1 (IntAct/BioGRID) [PMID 28514442, 33961781]; GNG8 (BioGRID) [PMID 33961781]; GOLGA2 (BioGRID) [PMID 21516116]; GPX7 (IntAct/BioGRID) [PMID 28514442, 33961781]; GSK3B (IntAct/BioGRID) [PMID 30824926]; GTF2A2 (BioGRID) [PMID 33961781]; GTF2B (IntAct/BioGRID) [PMID 26186194, 28514442, 33961781]; HAUS8 (IntAct/BioGRID) [PMID 32296183]; HBM (IntAct/BioGRID) [PMID 28514442, 33961781].
ZG16B interacts with HBQ1 (BioGRID) [PMID 33961781]; HERC2 (BioGRID) [PMID 25476789]; HINT2 (BioGRID) [PMID 33961781]; HNRNPL (BioGRID) [PMID 28611215]; ICE2 (BioGRID) [PMID 26186194]; IGLL5 (BioGRID) [PMID 24981860]; INPP5A (BioGRID) [PMID 26186194]; ITIH2 (IntAct/BioGRID) [PMID 28514442, 33961781]; ITLN2 (BioGRID) [PMID 33961781]; JAK2 (BioGRID) [PMID 33961781]; KCNIP4 (BioGRID) [PMID 26186194]; KIF2B (BioGRID) [PMID 33961781]; KIR2DS2 (IntAct/BioGRID) [PMID 26186194, 28514442, 33961781]; KLHL22 (BioGRID) [PMID 33961781]; KLK10 (BioGRID) [PMID 33961781]; LOXL4 (BioGRID) [PMID 33961781]; LRRC8E (BioGRID) [PMID 33961781]; LYZ (IntAct) [PMID 22909819]; MAEA (BioGRID) [PMID 33961781]; MAGEB4 (BioGRID) [PMID 33961781]; MAP2K6 (BioGRID) [PMID 26186194]; MTFMT (BioGRID) [PMID 33961781]; NEIL3 (BioGRID) [PMID 35031058]; NPB (IntAct/BioGRID) [PMID 28514442, 33961781]; NRM (IntAct/BioGRID) [PMID 28514442, 33961781].
ZG16B interacts with NSL1 (IntAct/BioGRID) [PMID 26186194, 28514442]; NXT1 (BioGRID) [PMID 33961781]; OMP (BioGRID) [PMID 33961781]; OR13C3 (BioGRID) [PMID 33961781]; PABPN1L (BioGRID) [PMID 33961781]; PBK (BioGRID) [PMID 33961781]; PCK2 (IntAct/BioGRID) [PMID 28514442, 33961781]; PIK3CA (IntAct/BioGRID) [PMID 34591612]; PIM1 (BioGRID) [PMID 33961781]; PLEKHG6 (IntAct/BioGRID) [PMID 28514442, 33961781]; PMEPA1 (BioGRID) [PMID 33961781]; PNMA1 (IntAct/BioGRID) [PMID 25416956]; PRKAR2B (IntAct/BioGRID) [PMID 26186194, 28514442, 33961781]; PRKCE (BioGRID) [PMID 33961781]; PRKD2 (IntAct) [PMID 22909819]; RAB6A (IntAct) [PMID 22909819]; RAB8A (IntAct) [PMID 22909819]; RCAN1 (IntAct/BioGRID) [PMID 28514442, 33961781]; RCAN2 (IntAct/BioGRID) [PMID 26186194, 28514442, 33961781]; RIBC1 (BioGRID) [PMID 33961781]; RING1 (BioGRID) [PMID 33961781]; RIPK3 (BioGRID) [PMID 26186194]; RNF141 (BioGRID) [PMID 33961781]; RPP21 (BioGRID) [PMID 33961781]; RPS6KA4 (IntAct/BioGRID) [PMID 32707033].
ZG16B interacts with RSC1A1 (IntAct/BioGRID) [PMID 28514442, 33961781]; SAMHD1 (BioGRID) [PMID 31797533]; SARM1 (IntAct/BioGRID) [PMID 28514442, 33961781]; SCAMP2 (BioGRID) [PMID 33961781]; SERTAD3 (IntAct) [PMID 32296183]; SFXN4 (BioGRID) [PMID 33961781]; SGTA (IntAct/BioGRID) [PMID 25416956, 32296183]; SGTB (IntAct/BioGRID) [PMID 32296183]; SLC25A15 (BioGRID) [PMID 26186194]; SLC38A6 (BioGRID) [PMID 26186194]; SLIRP (BioGRID) [PMID 33961781]; SNAPC1 (IntAct/BioGRID) [PMID 26186194, 28514442, 33961781]; SNRPF (IntAct/BioGRID) [PMID 28514442, 33961781]; SNW1 (BioGRID) [PMID 33961781]; SNX11 (BioGRID) [PMID 26186194]; SNX27 (IntAct/BioGRID) [PMID 28514442, 33961781]; SPNS3 (BioGRID) [PMID 33961781]; SRPK1 (IntAct/BioGRID) [PMID 32707033]; SRRT (BioGRID) [PMID 33961781]; STIP1 (BioGRID) [PMID 33961781]; STK11 (BioGRID) [PMID 33961781]; SYT2 (IntAct) [PMID 22909819]; TADA3 (BioGRID) [PMID 33961781]; TAF15 (BioGRID) [PMID 29884807]; TIMM10 (BioGRID) [PMID 33961781].
ZG16B interacts with TIMM50 (BioGRID) [PMID 33961781]; TLR2 (IntAct) [PMID 20802527]; TLR4 (IntAct) [PMID 20802527]; TLR5 (IntAct) [PMID 20802527]; TMEM237 (IntAct/BioGRID) [PMID 26186194, 28514442, 33961781]; TNIP1 (BioGRID) [PMID 36898370]; TRNAU1AP (BioGRID) [PMID 26186194]; TSFM (IntAct/BioGRID) [PMID 28514442, 33961781]; TWF1 (BioGRID) [PMID 33961781]; UBAC1 (IntAct/BioGRID) [PMID 32296183]; UBQLN1 (IntAct/BioGRID) [PMID 25416956]; UBQLN2 (IntAct/BioGRID) [PMID 32296183]; UBQLN4 (IntAct/BioGRID/HPRD) [PMID 16713569]; UBXN4 (BioGRID) [PMID 33961781]; UCP2 (IntAct/BioGRID) [PMID 26186194, 28514442, 33961781]; USB1 (BioGRID) [PMID 33961781]; USP25 (IntAct/BioGRID) [PMID 19615732]; VDAC1 (BioGRID) [PMID 26186194]; WWOX (BioGRID) [PMID 24550385]; ZBBX (IntAct/BioGRID) [PMID 28514442, 33961781]; ZDHHC19 (BioGRID) [PMID 33961781]; ZNF154 (BioGRID) [PMID 33961781]; ZNF321P (BioGRID) [PMID 33961781]; ZNF423 (IntAct/BioGRID) [PMID 28514442, 33961781]; ZNF491 (IntAct/BioGRID) [PMID 28514442, 33961781].
ZG16B interacts with ZNF695 (BioGRID) [PMID 33961781]; ZNHIT2 (BioGRID) [PMID 24981860].